Gene set: Book syndrome
Species: Homo sapiens
Database: Enrichr library Rare Diseases AutoRIF ARCHS4 Predictions
Set type: genes associated with a disease
Resource: https://amp.pharm.mssm.edu/geneshot/

Genes (200):
ABCD1, ABCG8, ACSL1, ACSM5, ADH1A, AFM, AGPAT3, AGXT, AKR1C4, ALB, ALDH2, ALDH4A1, AMPD3, ANAPC2, ANGPTL3, ANPEP, ANXA11, APH1A, APOA5, APOC1, APOC3, APOC4-APOC2, APOL6, ARAP1, ARG1,
ARHGEF10L, ARHGEF11, ARHGEF2, ATF5, BAAT, BCL3, C1QC, C1RL, C2, C4A, C4BPA, C8A, C8B, CD68, CEBPB, CFB, CHMP4B, CLASRP, CMTR1, CPB2, CREG1, CTSZ, CYP27A1, CYP2C18, CYP2C8,
CYP2C9, CYP2D6, CYP4F2, DHX58, DNM2, DOT1L, DPYS, EHBP1L1, EHD1, ELL, EPHX1, F7, FBRS, FCGRT, FLVCR2, FTCD, FURIN, GAA, GAK, GJB1, GLYCTK, GRAMD1A, GRINA, GRN, H6PD,
HAO1, HELZ2, HP, HPR, HPX, HSD17B6, ICAM1, IGF2R, IL13RA1, IL1RN, IL27, INHBC, ISY1-RAB43, ITIH1, ITIH4, KHNYN, KNG1, LAMP1, LAP3, LILRB2, LILRB4, MAN2B1, MAPKAPK2, MAT1A, MBL2,
MGAT1, MGAT4B, MINK1, MOGS, MST1, MTND4P20, MVP, MYO9B, NAGLU, NFKB1, NFKB2, NFKBIE, NINJ1, NR1H4, NR1I2, NUCB1, OGFR, ORM1, ORM2, PAH, PARP10, PC, PCK2, PFKFB3, PI4K2B,
PIM3, PLEKHM2, PLG, PNPLA6, POR, PPP1R12C, PPP6R2, PROC, RAB35, RAB5C, RAPGEF1, RELB, RIPK1, RNF19B, RP5-966M1.6, RXRA, SBNO2, SDF4, SEC16B, SELENOP, SEPTIN9, SERPINA4, SERPINC1, SIGLEC1, SIRPA,
SLC15A3, SLC22A1, SLC22A7, SLC2A2, SLC38A10, SLC38A3, SLC66A2, SLCO1B1, SOD2, SPSB1, SQOR, SRC, STAT6, STK40, TAOK2, TAP1, TBC1D2B, TDO2, TEP1, TGOLN2, TICAM1, TMBIM1, TMEM127, TMEM259, TMEM63B,
TMPRSS6, TMT1A, TNFAIP2, TNFRSF14, TNFRSF1B, TNIP1, TOM1, TPCN1, TRAF1, TRIM25, TRIP10, TYMP, UGT1A4, UGT2B4, UGT2B7, UNC93B1, UPF1, USF2, VTN, WDR81, WDTC1, XXBAC-BPG116M5.17, ZC3H12A, ZDHHC5, ZSWIM8
